# petal development (GO:0048441)

Organism: Arabidopsis thaliana
Source: miEAA, GO Annotations indirect mature

microRNAs (3):
ath-miR160a-5p ath-miR160c-5p ath-miR160b
